Clomipramine hydrochloride
Homo sapiens, DSigDB

Evidence: approved drug, PubChem bioassay activity

Targets (14):
- AR (androgen receptor): Potency 43.2771 uM; Potency 43.6412 uM
- HTR1E (5-hydroxytryptamine receptor 1E)
- KCNH2 (potassium voltage-gated channel subfamily H member 2): Potency 5.0119 uM
- ESR1 (estrogen receptor 1): Ratio Potency (uM) 47.1227 uM; Potency 48.9662 uM
- CHRM5 (cholinergic receptor muscarinic 5)
- CHRM4 (cholinergic receptor muscarinic 4)
- TDP1 (tyrosyl-DNA phosphodiesterase 1): Potency 10.3225 uM; Potency 14.581 uM
- ABCB1 (ATP binding cassette subfamily B member 1)
- CHRM1 (cholinergic receptor muscarinic 1)
- DRD3 (dopamine receptor D3)
- DRD2 (dopamine receptor D2)
- DRD1 (dopamine receptor D1)
- MAP4K2 (mitogen-activated protein kinase kinase kinase kinase 2)
- SLC6A4 (solute carrier family 6 member 4)
